Regulator: ATF3 (activating transcription factor 3)
Organism: Homo sapiens
Source: RegNetwork

Targets (909):
AANAT, ABHD16A, ABHD4, ABL1, ABRACL, ABT1, ACAD9, ACAP3, ACBD4, ADAMTS17, ADAMTS3, ADAR, ADGRG1, ADIPOR1, ADIPOR2, ADK, ADRA1B, ADRA2C, AFF4, AGRP, AHCYL2, AIF1L, AJUBA, AK4, ALG14,
ALKAL2, ALKBH5, ALOX12-AS1, AMDHD2, AMER2, AMIGO3, AMOTL2, ANAPC2, ANKRD11, ANKRD13C, ANKRD30BL, ANKS1A, AP1G2, AP4S1, AP5S1, AP5Z1, APEX1, ARF1, ARF4, ARHGEF10L, ARIH1, ARMCX1, ARMCX6, ARRB1, ASNS,
ASPSCR1, ATF3, ATF6B, ATG16L2, ATG3, ATP2B1-AS1, ATP5MC1, ATP6V0B, ATP6V0C, ATP6V0D1, ATP6V1C1, ATP6V1G1, ATP6V1H, ATRX, ATXN1L, AUP1, B4GALNT4, B4GALT2, B4GALT3, BAMBI, BATF3, BAX, BCL2L13, BCL2L2, BCR,
BLOC1S1, BOD1, BOLA1, BRD2, BUD31, C1orf21, C4orf33, C6orf47, CABP7, CACUL1, CALHM1, CAMK2N1, CAMKV, CBARP, CBLN3, CBX4, CCDC116, CCDC124, CCDC47, CCDC8, CCDC85C, CCL5, CCND2, CD7, CD82,
CDC14B, CDH18, CDHR3, CDIP1, CDK2, CDK4, CDK5R2, CDKL3, CDKL5, CDS2, CDX4, CELF6, CENPE, CEP126, CEP162, CEP295NL, CEP55, CEP57, CFL2, CGGBP1, CHD1, CHMP4A, CHMP4B, CHPF, CHRNA3,
CIAO2B, CIAO3, CIDECP1, CIRBP-AS1, CITED4, CLASP1, CLASP2, CLCN6, CLCN7, CLDN6, CLEC16A, CLN3, CLTB, CNNM4, CNOT11, CNOT12, CNPPD1, CNTROB, COL6A1, COMMD4, COMMD9, COPA, COQ7, CORO6, COX4I1,
COX6A1, COX8A, CPSF7, CRABP2, CREM, CRLS1, CRY1, CSDC2, CSNK1A1, CSNK1G2, CTBP2, CTNNBL1, CTNS, CTSA, CTU2, CUL5, CUL9, CUTA, CWC25, CXCR5, CYRIB, CYSRT1, CYSTM1, DAD1, DCAF11,
DCAF6, DCPH1, DDIT3, DDX17, DDX19B, DDX28, DDX39B, DDX51, DDX6, DEXI, DFFA, DHDDS, DHRS1, DHRS2, DHX35, DLGAP1, DNAJB11, DNAJB2, DNAJC27, DNAJC7, DNAJC8, DNAJC9, DNMBP, DNPH1, DNTTIP1,
DQX1, DUSP1, DUSP23, DVL2, DYNC2LI1, DZANK1, EBF3, EFR3A, EGFL7, EHD1, EIF2B1, EIF2S2, EIF3A, EIF5, ELAVL1, ELL2, ELMO3, ELOVL5, EMC3, EMC8, EMC9, EML6, EMSY, ENOPH1, ENTPD4,
EOGT, EPDR1, EPG5, EPRS1, ERC1, ERF, ERP29, ETFB, ETV2, FAAP100, FAF1, FAHD1, FAM117B, FAM131A, FAM167A, FAM174C, FAM217B, FAM47E, FANCD2, FANK1, FBXL9P, FBXO33, FBXO4, FBXO42, FBXW4P1,
FGF13, FGF9, FGFR3, FIBCD1, FILIP1L, FKBP2, FLJ12825, FLNC, FLOT1, FLT1, FMR1, FN1, FOSB, FOXC1, FOXD3, FOXL2, FOXL3-OT1, FOXN1, FOXP2, FRS3, FTCD, GAA, GABARAP, GALNS, GART,
GATA3, GATA4, GATC, GBA1, GCC1, GDF15, GDNF, GET4, GFY, GGCX, GGNBP2, GINM1, GK, GLYR1, GMPPB, GMPR2, GNAZ, GNB5, GNG4, GNPTG, GNS, GOLGB1, GOLPH3, GPBP1, GPM6B,
GPR153, GPR20, GPRC5A, GRAMD1A, GTF2H1, GTF2H3, GUK1, GZF1, H1-10-AS1, HAGH, HCFC1, HCN2, HDLBP, HEXA, HEXA-AS1, HGSNAT, HHEX, HHIP, HIC1, HID1, HIPK3, HIVEP2, HMX2, HNRNPA2B1, HNRNPA3,
HNRNPU, HOMER1, HOXA7, HOXC13, HP1BP3, HPS5, HR, HSPB8, HSPD1, HSPE1, HTRA2, IBA57, ICA1, ID1, IDH3B, IDH3G, IDI1, IER3, IFNG, IFT140, IFT57, IGF2BP2, IGSF21, IL11, IL23A,
ILF3, ILF3-DT, ILRUN, INHBE, INSYN1, INSYN2A, INTS7, IPO11, IPO4, IRAG1-AS1, IRF9, IRX6, ISCU, ISL2, ITFG1, ITFG2, ITM2C, IZUMO1, JAG2, JAK1, JDP2, JOSD1, JUN, JUNB, JUND,
KAT14, KAT5, KAT7, KATNIP, KBTBD6, KCNF1, KCNK12, KCNN2, KCTD1, KCTD15, KDELR1, KHNYN, KICS2, KIF17, KLF1, KLF13, KLHL12, KMT2A, KRTAP5-AS1, KRTCAP2, LAMC3, LAMP1, LAMTOR1, LARP7, LBX1,
LDAH, LDHA, LDLR, LEKR1, LENG9, LGALS4, LGR5, LHX1, LIG3, LINC00602, LINC00910, LINC01220, LINC03040, LMO4, LNP1, LOC100128164, LOC100506472, LOC283335, LOC642366, LONP1, LOX, LPP, LRIF1, LRP3, LRP6,
LRPPRC, LRRC40, LRRC73, LRRC8A, LRRC8C-DT, LRRTM2, LTBP4, LY6G6D, LYN, MAFF, MAGI3, MAN1B1, MAP1LC3A, MAP2K1, MAP3K13, MAP3K14-AS1, MAP4K5, MARCHF8, MARK4, MAST1, MBNL1, MCAM, MCOLN1, MDGA2, MDP1,
MED31, METTL4, MFSD1, MGA, MIER3, MINDY2, MIR1197, MIR1204, MIR124-2, MIR124-2HG, MIR132, MIR202, MIR212, MIR219A1, MIR299, MIR3175, MIR323A, MIR329-1, MIR329-2, MIR3646, MIR3678, MIR378D2, MIR380, MIR411, MIR4310,
MIR4444-1, MIR4646, MIR4687, MIR4692, MIR4733, MIR4738, MIR497HG, MIR670, MIR758, MIR9-2HG, MKLN1, MLF2, MMP2, MOCS1, MOG, MON2, MORF4L2, MPZL3, MRPL54, MRPL55, MRRF, MTHFR, MTRNR2L4, MUC1, MXD1,
MYADM, MYBL2, MYEF2, MYNN, MZF1, NAGPA, NAPA, NAV2, NBPF1, NCALD, NCOA5, NDEL1, NDUFA10, NDUFA13, NEDD1, NEDD8, NEFH, NEK1, NEO1, NEURL2, NEURL4, NEUROD6, NFIL3, NFKB1, NFKBIA,
NFKBIB, NFKBID, NFX1, NGDN, NICOL1, NLE1, NOC4L, NOL4, NOP9, NOTUM, NOVA1, NPPC, NPTN, NPTX1, NR2F1, NR3C1, NR4A2, NR4A3, NRIP3, NSMCE2, NTHL1, NUBPL, NUDT3, NUF2, NUP153,
NUP214, OMA1, ONECUT2, OR1L8, OR6X1, ORMDL3, OSGEP, OSM, OTUB2, OXSR1, PABPN1, PACRGL, PAG1, PAK1, PAQR4, PARD6A, PAX6, PAX6-AS1, PCDH7, PCDH9, PCDHAC2, PCK2, PCLAF, PCNA, PCNA-AS1,
PCYT1A, PDAP1, PDLIM3, PEG3, PENK, PER1, PET117, PEX5, PFDN6, PGS1, PHACTR3, PHAF1, PHF23, PHKB, PHPT1, PI4K2B, PI4KA, PIGU, PINX1, PIP4K2B, PIP4P1, PJA2, PKN2, PKNOX2, PKP4,
PLCB3, PLEKHG3, PLSCR3, PMEL, PMF1, PNMA3, PNMA6A, PNN, POLE4, POLR3F, PPARD, PPIG, PPIL2, PPIL4, PPM1K, PPP1R12C, PPP1R3E, PPP1R3F, PPP2R3C, PPP2R5B, PPP4R2, PRAME, PRAME-AS, PRELID1, PREP,
PREPL, PRKCE, PRORP, PRPF40A, PRR14, PRR3, PRRT2, PSD3, PSMB5, PSMB6, PSME1, PSME2, PTPN14, PTPN2, PYY, QRFP, RAB11FIP3, RAB2A, RAB36, RAB37, RAB7A, RAD51C, RAD9A, RALGAPA1, RANBP1,
RASAL1, RBM15B, RBM42, RCBTB1, RCE1, REEP4, RELT, RETREG2, RFT1, RGL2, RHBDL1, RIC8B, RING1, RIOK1, RLF, RLIM, RMND1, RNASEK, RNF166, RNF32, RNF40, RNF44, RNF7, ROCK1P1, RORA,
RPIA, RPLP0P2, RPRD1A, RPS18, RPS27, RPS6KB2, RPUSD4, RRAGC, RRP1, RSPH14, RUNDC3A, RUSC1, S1PR2, SAFB2, SAMD4B, SARAF, SASH1, SCG3, SCO2, SCX, SDF2L1, SDR39U1, SDR42E1, SEC24A, SECISBP2,
SELE, SETD5, SEZ6L2, SGTA, SH2D2A, SHANK1, SHC3, SIDT1, SIDT2, SIK1, SIK2, SIK3, SIRAL1, SIRT2, SKIL, SKP1, SLC25A1, SLC25A3, SLC25A46, SLC27A3, SLC35A5, SLC36A1, SLC38A7, SLC39A5, SLC44A4,
SLC5A7, SLC7A3, SLC7A5P2, SLC8A3, SLITRK2, SMAD1, SMAD3, SMARCD1, SNAP25, SNAP29, SNCAIP, SND1, SNORA28, SNORD84, SNX12, SNX16, SPACA5, SPACA5B, SPAG7, SPATA25, SPI1, SPNS1, SPPL3, SREBF1, SRP54,
SRPRA, SRSF1, SS18L1, SSBP3, SSNA1, SSTR2, SSTR5, SSU72, STAMBP, STAT3, STIM1, STMN1, STRN3, STUB1, STX5, SULF2, SULT2A1, SULT4A1, SUMF1, SURF2, SWI5, SYN1, TAF2, TAPT1, TBC1D10A,
TBC1D32, TBL3, TBX5, TCEAL7, TCEAL9, TDG, TENM3, TFPT, TGIF2, TGIF2-RAB5IF, TH, THTPA, THUMPD1, TIMM13, TINF2, TLE3, TLNRD1, TM9SF2, TM9SF3, TM9SF4, TMEM131L, TMEM147, TMEM151A, TMEM175, TMEM208,
TMEM230, TMEM256, TMEM256-PLSCR3, TMEM270, TMEM86A, TMTC4, TOB1, TOM1, TP53, TPP1, TRAIP, TRAK1, TRAP1, TRAPPC10, TRAPPC2L, TRAPPC6B, TRIAP1, TRIM65, TRIM66, TRMO, TRMT2A, TRMT61B, TRPC6, TSC2, TSHZ1,
TSN, TSPAN31, TSPYL1, TSR3, TSSK3, TSSK4, TTLL5, TUBGCP2, TXNDC5, TYMP, UAP1, UBA52, UBA6, UBALD1, UBAP2, UBE2B, UBE2Q1, UBN2, UBQLN1, UCK2, UCKL1, ULK2, UNC45B, UNCX, UNK,
USP2, USP25, USP3-AS1, USP8, UTP25, VAMP3, VIP, VPS33A, VWA7, WASHC2A, WASHC2C, WASHC5, WDR26, WDR81, WFDC3, WNT10A, WNT11, WNT2, WWP2, XK, XPO7, YDJC, YIF1B, YME1L1, YPEL1,
YTHDC1, YTHDF1, YWHAH-AS1, YY1, ZBTB21, ZBTB33, ZBTB40, ZBTB7A, ZCWPW1, ZFHX3, ZFP36L2, ZFP64, ZFTRAF1, ZFX, ZFY, ZHX2, ZIC4, ZIM2, ZMIZ1, ZNF133, ZNF184, ZNF280A, ZNF292, ZNF367, ZNF438,
ZNF503-AS2, ZNF507, ZNF576, ZNF593, ZNF711, ZNF746, ZNF76, ZWILCH, ZZEF1
